inositol-1,3,4,5-tetrakisphosphate 5-phosphatase activity
Candida dubliniensis CD36, Gene Ontology annotations

Catalysis of the reaction: 1D-myo-inositol 1,3,4,5-tetrakisphosphate + H2O = 1D-myo-inositol 1,3,4-trisphosphate + phosphate.

Identifier: GO:0052659
Synonyms: D-myo-inositol (1,3,4,5)-polyphosphate 5-phosphatase activity; Ins(1,3,4,5)P(4) 5-phosphatase activity; Ins(1,3,4,5)P4 5-phosphatase activity
Parent terms: is a inositol-polyphosphate 5-phosphatase activity; is a inositol tetrakisphosphate phosphatase activity
Aspect: molecular function
Evidence codes: IEA electronic annotation

Genes annotated directly (1):
- CD36_22490 (phosphatidylinositol-3-/phosphoinositide 5-phosphatase): enables, IEA
